# mitochondrial crista junction

Organism: Candida parapsilosis CDC317
Source: Gene Ontology annotations
Aspect: cellular component
Evidence codes: IEA electronic annotation

A tubular structure of relatively uniform size that connects a mitochondrial crista to the mitochondrial inner boundary membrane.

Genes annotated directly (1):
- CPAR2_701740 (uncharacterized protein): located in, IEA

Identifier: GO:0044284
Synonyms: crista junction; cristae junction
Parent terms: is a organelle membrane contact site; part of mitochondrial inner membrane
